# unspecified (part 4 of 13)

Organism: Danio rerio
Source: Alliance of Genome Resources curated wild-type expression
Aspect: zebrafish anatomy

Annotation with this anatomy term indicates that a structure was not specified by the author.

Genes expressed here, continued:
- scamp1: (Pharyngula:Prim-15, RNA in situ); (Pharyngula:Prim-5, RNA in situ); 5 more
- rbx1: (Pharyngula:Prim-25, RNA in situ); (Hatching:Pec-fin, RNA in situ); 32 more
- ak3: (Hatching:Long-pec, RNA in situ); (Pharyngula:High-pec, RNA in situ); 2 more
- tal1: (Gastrula:Bud, RNA in situ) PMID:11110689; (Larval:Day 4, RNA in situ) PMID:9499398; 53 more
- rax: (Gastrula:Bud, RNA in situ) PMID:15996547; (Gastrula:Bud, RNA in situ) PMID:11390362; 5 more
- sb:cb206: (Segmentation:26+ somites, RNA in situ); (Segmentation:20-25 somites, RNA in situ); 11 more
- trip11: (Pharyngula:Prim-5, RNA in situ); (Segmentation:20-25 somites, RNA in situ); 5 more
- eif1: (Blastula:High, RNA in situ); (Cleavage:8-cell, RNA in situ); 32 more
- rgs3a: (Gastrula:Bud, RNA in situ)
- mir219.1: (Pharyngula:Prim-5, northern) PMID:15774722
- hesx1: (Pharyngula:Prim-5, RNA in situ) PMID:10903167; (Gastrula:75%-epiboly, RNA in situ) PMID:12160744; 5 more
- apobb.1: (Pharyngula:High-pec, RNA in situ); (Hatching:Long-pec, RNA in situ)
- jag1a: (Pharyngula:Prim-5, RNA in situ) PMID:17389390
- irf2a: (Blastula:Dome, RNA in situ); (Cleavage:2-cell, RNA in situ); 32 more
- slc4a2b: (Gastrula:Shield, RNA in situ); (Gastrula:90%-epiboly, RNA in situ); 4 more
- glra1 (glycine receptor, alpha 1): (Gastrula:50%-epiboly, RT-PCR) PMID:14614909; (Hatching:Long-pec, RT-PCR) PMID:14614909; 19 more
- orc6 (origin recognition complex, subunit 6): (Cleavage:16-cell, RNA in situ); (Blastula:Sphere, RNA in situ); 32 more
- atp13a2: (Gastrula:Shield, RNA in situ); (Blastula:High, RNA in situ); 32 more
- slx4ip: (Segmentation:10-13 somites, RNA in situ); (Segmentation:1-4 somites, RNA in situ); 1 more
- im:7150699: (Gastrula:Germ-ring, RNA in situ); (Blastula:30%-epiboly, RNA in situ); 32 more
- acvr1ba: (Gastrula:Shield, RNA in situ) PMID:14711879; (Blastula:30%-epiboly, RNA in situ) PMID:14711879; 1 more
- srcap: (Pharyngula:Prim-15, RNA in situ); (Pharyngula:Prim-5, RNA in situ); 32 more
- nvl: (Cleavage:32-cell, RNA in situ); (Blastula:High, RNA in situ); 32 more
- fzd5: (Gastrula:75%-epiboly, northern) PMID:12676325; (Pharyngula:Prim-5, northern) PMID:12676325; 16 more
- klhdc10 (kelch domain containing 10): (Pharyngula:High-pec, RNA in situ); (Segmentation:5-9 somites, RNA in situ); 32 more
- mtx3 (metaxin 3): (Hatching:Long-pec, RNA in situ); (Blastula:Sphere, RNA in situ); 32 more
- syf2: (Blastula:128-cell, RNA in situ); (Pharyngula:High-pec, RNA in situ); 32 more
- dlx3b: (Gastrula:Shield, RNA in situ); (Gastrula:Bud, RNA in situ) PMID:15380064; 34 more
- bysl: (Gastrula:50%-epiboly, RNA in situ); (Gastrula:90%-epiboly, RNA in situ); 4 more
- hes6: (Pharyngula:Prim-5, RNA in situ) PMID:15905406; (Gastrula:Shield, RNA in situ) PMID:15905406
- epoa: (Larval:Days 7-13, RNA in situ) PMID:19304954; (Segmentation:5-9 somites, RNA in situ) PMID:17706649
- smarca5: (Pharyngula:Prim-15, RNA in situ); (Blastula:30%-epiboly, RNA in situ); 32 more
- dvl3a: (Cleavage:2-cell, RNA in situ); (Blastula:512-cell, RNA in situ); 32 more
- ek1: (Segmentation:1-4 somites, RNA in situ) PMID:14579372; (Segmentation:5-9 somites, RNA in situ) PMID:14579372; 4 more
- cyp2y3: (Pharyngula:Prim-15, RNA in situ); (Hatching:Pec-fin, RNA in situ); 32 more
- ube2d2: (Gastrula:75%-epiboly, RNA in situ); (Cleavage:64-cell, RNA in situ); 32 more
- pdzrn4: (Segmentation:5-9 somites, RNA in situ); (Segmentation:10-13 somites, RNA in situ); 1 more
- brms1la: (Segmentation:14-19 somites, RNA in situ); (Hatching:Long-pec, RNA in situ); 32 more
- spry2: (Segmentation:5-9 somites, RNA in situ) PMID:15151985; (Segmentation:14-19 somites, RNA in situ) PMID:15151985; 6 more
- ints13: (Gastrula:90%-epiboly, RNA in situ); (Blastula:128-cell, RNA in situ); 32 more
- septin15: (Gastrula:Shield, RNA in situ)
- ier2a: (Blastula:High, RNA in situ) PMID:19164561; (Blastula:Sphere, RNA in situ) PMID:19164561
- psma8: (Segmentation:20-25 somites, RNA in situ); (Blastula:128-cell, RNA in situ); 32 more
- igfbp5b: (Larval:Protruding-mouth, RT-PCR) PMID:15644436; (Pharyngula:Prim-5, RT-PCR) PMID:15644436; 1 more
- cux2a: (Pharyngula:High-pec, RNA in situ); (Hatching:Long-pec, RNA in situ)
- im:7140652: (Pharyngula:Prim-25, RNA in situ); (Gastrula:Germ-ring, RNA in situ); 32 more
- im:7145975: (Pharyngula:Prim-5, RNA in situ); (Blastula:Oblong, RNA in situ); 32 more
- sox21b: (Larval:Day 4, RT-PCR) PMID:15037315; (Hatching:Long-pec, RT-PCR) PMID:15037315; 7 more
- aif1l (allograft inflammatory factor 1 like): (Gastrula:Shield, RNA in situ); (Gastrula:Bud, RNA in situ); 4 more
- hoxa1a: (Pharyngula:Prim-5, RNA in situ) PMID:12889061; (Gastrula:75%-epiboly, RNA in situ) PMID:11087624
- dag1: (Adult, immunohistochemistry) PMID:12659844; (Pharyngula:Prim-5, immunohistochemistry) PMID:12659844; 1 more
- pcdh1a3: (Zygote:1-cell, immunohistochemistry) PMID:18602383; (Larval:Day 4, immunohistochemistry) PMID:18602383; 42 more
- cars1: (Hatching:Long-pec, RNA in situ); (Pharyngula:High-pec, RNA in situ)
- si:ch211-212k18.8: (Gastrula:50%-epiboly, RNA in situ); (Pharyngula:Prim-5, RNA in situ); 32 more
- alg3: (Blastula:Oblong, RNA in situ); (Cleavage:64-cell, RNA in situ); 32 more
- uspl1: (Hatching:Long-pec, RNA in situ); (Segmentation:20-25 somites, RNA in situ); 32 more
- psip1a: (Pharyngula:High-pec, RNA in situ); (Zygote:1-cell, RNA in situ); 32 more
- txndc11: (Segmentation:5-9 somites, RNA in situ); (Pharyngula:Prim-5, RNA in situ); 32 more
- pdss2: (Blastula:Dome, RNA in situ); (Hatching:Pec-fin, RNA in situ); 32 more
- atp1a2a: (Adult, cDNA clone) PMID:11435403; (Segmentation:1-4 somites, RNA in situ); 4 more
- id:ibd5116: (Segmentation:5-9 somites, RNA in situ)
- eef1b2: (Blastula:High, RNA in situ); (Pharyngula:Prim-5, RNA in situ); 32 more
- hsp90aa1.1: (Pharyngula:Prim-25, RNA in situ); (Larval:Protruding-mouth, RNA in situ); 2 more
- rex1bd: (Blastula:Dome, RNA in situ); (Hatching:Long-pec, RNA in situ); 32 more
- tubb4bb: (Blastula:1k-cell, RNA in situ); (Segmentation:1-4 somites, RNA in situ); 32 more
- ppp6c (protein phosphatase 6, catalytic subunit): (Cleavage:8-cell, RNA in situ); (Blastula:256-cell, RNA in situ); 32 more
- cd9r: (Gastrula:Bud, RNA in situ); (Pharyngula:Prim-5, RNA in situ); 32 more
- pax2a: (Segmentation:1-4 somites, RNA in situ) PMID:15188428; (Segmentation:1-4 somites, RNA in situ) PMID:14550789; 147 more
- im:7137066: (Gastrula:50%-epiboly, RNA in situ); (Segmentation:10-13 somites, RNA in situ); 32 more
- mstna: (Blastula:256-cell, RT-PCR) PMID:16174033; (Larval:Days 7-13, RT-PCR) PMID:16174033; 2 more
- rps8a: (Pharyngula:Prim-15, RNA in situ); (Hatching:Long-pec, RNA in situ); 33 more
- nudt15: (Gastrula:Bud, RNA in situ); (Gastrula:50%-epiboly, RNA in situ); 32 more
- exoc3: (Blastula:30%-epiboly, RNA in situ); (Gastrula:90%-epiboly, RNA in situ); 32 more
- lgals3bp.2: (Pharyngula:Prim-5, RNA in situ); (Pharyngula:High-pec, RNA in situ); 6 more
- im:7136705: (Segmentation:20-25 somites, RNA in situ); (Gastrula:Bud, RNA in situ); 32 more
- homeza: (Blastula:512-cell, RNA in situ); (Gastrula:90%-epiboly, RNA in situ); 32 more
- im:7151135: (Blastula:256-cell, RNA in situ); (Cleavage:32-cell, RNA in situ); 32 more
- vrk1 (VRK serine/threonine kinase 1): (Segmentation:5-9 somites, RNA in situ); (Cleavage:2-cell, RNA in situ); 32 more
- im:6911461: (Blastula:1k-cell, RNA in situ); (Segmentation:10-13 somites, RNA in situ); 32 more
- stat5a: (Pharyngula:Prim-5, RT-PCR) PMID:15302407
- im:7151201: (Hatching:Long-pec, RNA in situ); (Pharyngula:High-pec, RNA in situ)
- prpf31: (Hatching:Long-pec, RNA in situ); (Blastula:128-cell, RNA in situ); 32 more
- cdk5rap2: (Hatching:Pec-fin, RNA in situ); (Cleavage:4-cell, RNA in situ); 32 more
- elovl1a: (Segmentation:10-13 somites, RNA in situ); (Segmentation:14-19 somites, RNA in situ); 2 more
- gapdhs: (Adult, RT-PCR) PMID:15728795
- usp5: (Blastula:512-cell, RNA in situ); (Gastrula:Germ-ring, RNA in situ); 32 more
- lum: (Cleavage:8-cell, RNA in situ); (Segmentation:5-9 somites, RNA in situ); 33 more
- eif4e2: (Segmentation:14-19 somites, RNA in situ); (Segmentation:20-25 somites, RNA in situ); 2 more
- rtn4rl2a: (Larval:Day 6, RT-PCR) PMID:12949137; (Larval:Day 5, RT-PCR) PMID:12949137; 4 more
- ttc4: (Blastula:Dome, RNA in situ); (Cleavage:16-cell, RNA in situ); 32 more
- im:7156744: (Blastula:1k-cell, RNA in situ); (Segmentation:1-4 somites, RNA in situ); 32 more
- pou4f2: (Adult, RT-PCR) PMID:15042710; (Larval:Day 5, RT-PCR) PMID:15042710; 12 more
- stoml1: (Blastula:30%-epiboly, RNA in situ); (Segmentation:20-25 somites, RNA in situ); 32 more
- marveld2a: (Hatching:Pec-fin, RNA in situ); (Hatching:Long-pec, RNA in situ); 32 more
- cyp26a1 (cytochrome P450 family 26 subfamily A member 1): (Gastrula:Germ-ring, RNA in situ) PMID:12183385; (Gastrula:50%-epiboly, RNA in situ) PMID:12183385; 19 more
- wu:fc48a12: (Gastrula:75%-epiboly, RNA in situ); (Blastula:30%-epiboly, RNA in situ); 9 more
- eif3ha: (Zygote:1-cell, RNA in situ); (Pharyngula:Prim-5, RNA in situ); 32 more
- nkx1-2b: (Pharyngula:Prim-5, RNA in situ) PMID:15183316; (Segmentation:1-4 somites, RNA in situ) PMID:15183316; 2 more
- sox19a: (Gastrula:Bud, RNA in situ) PMID:16033799
- pcdh2a27: (Adult, RT-PCR) PMID:15475161
- tagln2: (Segmentation:26+ somites, RNA in situ) PMID:14680827; (Gastrula:Shield, RNA in situ) PMID:14680827; 4 more
- wrap73 (WD repeat containing, antisense to TP73): (Blastula:High, RNA in situ); (Cleavage:16-cell, RNA in situ); 32 more
- senp6a: (Hatching:Long-pec, RNA in situ); (Blastula:Dome, RNA in situ); 32 more
- si:ch211-198j3.1 (si:ch211-198j3.1): (Segmentation:10-13 somites, RNA in situ)
- im:7138985: (Hatching:Long-pec, RNA in situ); (Segmentation:26+ somites, RNA in situ); 32 more
- rpsa: (Gastrula:Bud, RNA in situ); (Cleavage:32-cell, RNA in situ); 32 more
- zup1: (Segmentation:10-13 somites, RNA in situ); (Segmentation:14-19 somites, RNA in situ); 32 more
- tmem254: (Segmentation:14-19 somites, RT-PCR) PMID:15937927
- acadl: (Pharyngula:Prim-5, RNA in situ); (Blastula:1k-cell, RNA in situ); 32 more
- rnaseh2a (ribonuclease H2, subunit A): (Pharyngula:High-pec, RNA in situ); (Gastrula:Germ-ring, RNA in situ); 32 more
- tubg1: (Segmentation:26+ somites, RNA in situ); (Segmentation:20-25 somites, RNA in situ); 32 more
- zgc:101744: (Segmentation:5-9 somites, RNA in situ); (Pharyngula:Prim-5, RNA in situ); 32 more
- efcab11: (Segmentation:26+ somites, RNA in situ); (Cleavage:16-cell, RNA in situ); 32 more
- spout1: (Gastrula:50%-epiboly, RNA in situ); (Gastrula:Germ-ring, RNA in situ); 4 more
- zdhhc4: (Cleavage:4-cell, RNA in situ); (Blastula:256-cell, RNA in situ); 32 more
- chd4a (chromodomain helicase DNA binding protein 4a): (Segmentation:10-13 somites, RNA in situ); (Gastrula:Germ-ring, RNA in situ); 32 more
- cul4b: (Cleavage:64-cell, RNA in situ); (Segmentation:26+ somites, RNA in situ); 32 more
- snx12: (Blastula:256-cell, RNA in situ); (Blastula:High, RNA in situ); 32 more
- ovch1: (Cleavage:32-cell, RNA in situ); (Segmentation:20-25 somites, RNA in situ); 32 more
- ap4b1: (Cleavage:4-cell, RNA in situ); (Segmentation:1-4 somites, RNA in situ); 32 more
- serbp1a: (Pharyngula:Prim-5, RNA in situ); (Blastula:1k-cell, RNA in situ); 32 more
- rbp5 (retinol binding protein 1a, cellular): (Adult, RT-PCR) PMID:14717701
- alkbh3: (Gastrula:Bud, RNA in situ); (Blastula:30%-epiboly, RNA in situ); 32 more
- tbc1d23: (Blastula:Sphere, RNA in situ); (Gastrula:75%-epiboly, RNA in situ); 32 more
- gdf6b: (Gastrula:Bud, RNA in situ) PMID:9076689; (Segmentation:5-9 somites, RNA in situ) PMID:9076689; 3 more
- id:ibd2704: (Segmentation:14-19 somites, RNA in situ)
- ercc3: (Segmentation:14-19 somites, RNA in situ); (Segmentation:5-9 somites, RNA in situ); 32 more
- hspa5: (Gastrula:Shield, RNA in situ); (Blastula:30%-epiboly, RNA in situ); 2 more
- ntd5: (Gastrula:75%-epiboly, RNA in situ) PMID:12883008; (Gastrula:90%-epiboly, RNA in situ) PMID:12883008
- dld: (Segmentation:1-4 somites, RNA in situ) PMID:12361969; (Segmentation:10-13 somites, RNA in situ) PMID:12361969; 22 more
- psmb4: (Zygote:1-cell, RNA in situ); (Segmentation:5-9 somites, RNA in situ); 32 more
- oaz1b: (Segmentation:1-4 somites, RNA in situ); (Gastrula:Germ-ring, RNA in situ); 32 more
- im:7148382: (Blastula:128-cell, RNA in situ); (Cleavage:2-cell, RNA in situ); 32 more
- tcap: (Hatching:Long-pec, RNA in situ) PMID:19679566
- mocos: (Pharyngula:Prim-15, RNA in situ); (Pharyngula:Prim-25, RNA in situ)
- crygm1: (Adult, mass spec) PMID:18449354
- im:6892375: (Segmentation:1-4 somites, RNA in situ); (Blastula:Sphere, RNA in situ); 32 more
- pam16: (Gastrula:Shield, RNA in situ); (Pharyngula:Prim-5, RNA in situ); 32 more
- slu7: (Gastrula:Shield, RNA in situ); (Zygote:1-cell, RNA in situ); 32 more
- mynn: (Pharyngula:High-pec, RNA in situ); (Blastula:1k-cell, RNA in situ); 32 more
- afmid: (Gastrula:90%-epiboly, RNA in situ); (Blastula:High, RNA in situ); 32 more
- pigm: (Pharyngula:High-pec, RNA in situ); (Gastrula:Germ-ring, RNA in situ); 32 more
- foxb1a: (Gastrula:Bud, RNA in situ) PMID:15996547; (Gastrula:Bud, RNA in situ) PMID:11861475; 13 more
- socs3a: (Pharyngula:Prim-25, RNA in situ); (Cleavage:8-cell, RNA in situ); 32 more
- bag6: (Cleavage:4-cell, RNA in situ); (Segmentation:5-9 somites, RNA in situ); 32 more
- agtrap: (Pharyngula:Prim-25, RNA in situ); (Hatching:Long-pec, RNA in situ); 5 more
- psmc3: (Segmentation:1-4 somites, RNA in situ); (Segmentation:20-25 somites, RNA in situ); 32 more
- im:7140202: (Cleavage:8-cell, RNA in situ); (Blastula:1k-cell, RNA in situ); 32 more
- npepps: (Gastrula:Bud, RNA in situ); (Gastrula:Germ-ring, RNA in situ); 4 more
- im:7141999: (Hatching:Long-pec, RNA in situ); (Pharyngula:High-pec, RNA in situ); 32 more
- fam167ab: (Cleavage:64-cell, RNA in situ); (Blastula:High, RNA in situ); 32 more
- prmt6: (Gastrula:Bud, RNA in situ); (Segmentation:20-25 somites, RNA in situ); 32 more
- tdgf1: (Gastrula:Bud, RNA in situ) PMID:11239427; (Gastrula:75%-epiboly, RNA in situ) PMID:14711879; 3 more
- im:7156792: (Segmentation:14-19 somites, RNA in situ); (Pharyngula:Prim-15, RNA in situ); 4 more
- mast3a: (Cleavage:64-cell, RNA in situ); (Hatching:Long-pec, RNA in situ); 32 more
- exoc7: (Segmentation:10-13 somites, RNA in situ); (Cleavage:4-cell, RNA in situ); 32 more
- bmp2b: (Blastula:Sphere, RT-PCR) PMID:12376102; (Blastula:Sphere, RT-PCR) PMID:9370264; 48 more
- lmbr1l: (Gastrula:90%-epiboly, RNA in situ); (Gastrula:75%-epiboly, RNA in situ); 4 more
- tmx4: (Blastula:512-cell, RNA in situ); (Hatching:Pec-fin, RNA in situ); 32 more
- uhrf1 (ubiquitin-like with PHD and ring finger domains 1): (Cleavage:64-cell, RNA in situ); (Segmentation:26+ somites, RNA in situ); 32 more
- pigp: (Cleavage:64-cell, RNA in situ); (Segmentation:1-4 somites, RNA in situ); 32 more
- id:ibd5146: (Segmentation:5-9 somites, RNA in situ)
- fus: (Cleavage:32-cell, RNA in situ); (Blastula:High, RNA in situ); 32 more
- dynll2a: (Gastrula:Germ-ring, RNA in situ); (Gastrula:Bud, RNA in situ); 4 more
- rbbp7: (Cleavage:16-cell, RNA in situ); (Pharyngula:Prim-5, RNA in situ); 33 more
- col10a1a: (Larval:Day 5, in situ reporter) PMID:22627283; (Larval:Protruding-mouth, in situ reporter) PMID:22627283
- pcdh2a22: (Adult, RT-PCR) PMID:15475161
- slc5a2: (Larval:Day 5, RNA in situ)
- cnpy3: (Segmentation:26+ somites, RNA in situ); (Cleavage:2-cell, RNA in situ); 32 more
- nccrp1: (Segmentation:26+ somites, RNA in situ); (Segmentation:20-25 somites, RNA in situ); 1 more
- smad5: (Cleavage:32-cell, immunohistochemistry) PMID:18267096; (Hatching:Long-pec, immunohistochemistry) PMID:18267096; 82 more
- tmem68: (Gastrula:75%-epiboly, RNA in situ); (Pharyngula:Prim-25, RNA in situ); 32 more
- sb:cb449: (Gastrula:Bud, RNA in situ); (Gastrula:90%-epiboly, RNA in situ); 4 more
- sox2 (SRY-box transcription factor 2): (Pharyngula:High-pec, RNA in situ); (Hatching:Long-pec, RNA in situ)
- si:ch211-214j8.15: (Blastula:256-cell, RNA in situ); (Blastula:30%-epiboly, RNA in situ); 32 more
- manf: (Pharyngula:Prim-15, RNA in situ); (Segmentation:26+ somites, RNA in situ); 5 more
- ucp3: (Zygote:1-cell, RNA in situ); (Gastrula:90%-epiboly, RNA in situ); 32 more
- sorl1 (sortilin-related receptor, L(DLR class) A repeats containing): (Hatching:Long-pec, RNA in situ); (Pharyngula:Prim-25, RNA in situ); 5 more
- sema3fb: (Pharyngula:Prim-15, RNA in situ); (Hatching:Long-pec, RNA in situ); 2 more
- hoxd9a (homeobox D9a): (Gastrula:Bud, RNA in situ); (Segmentation:1-4 somites, RNA in situ); 7 more
- ctnnb1 (catenin beta 1): (Gastrula:Shield, RNA in situ); (Cleavage:4-cell, RNA in situ); 36 more
- cnot1: (Pharyngula:High-pec, RNA in situ); (Cleavage:64-cell, RNA in situ); 32 more
- patl1: (Gastrula:50%-epiboly, RNA in situ); (Pharyngula:High-pec, RNA in situ); 32 more
- disp1: (Segmentation:14-19 somites, RNA in situ) PMID:15110707; (Pharyngula:Prim-5, RNA in situ) PMID:15110707
- cyp3a65: (Larval:Day 5, RT-PCR) PMID:15922010; (Hatching:Long-pec, RT-PCR) PMID:15922010; 4 more
- lims1: (Pharyngula:Prim-15, RNA in situ); (Pharyngula:Prim-25, RNA in situ); 2 more
- idh2: (Cleavage:16-cell, RNA in situ); (Cleavage:2-cell, RNA in situ); 32 more
- pex19: (Gastrula:90%-epiboly, RNA in situ); (Cleavage:8-cell, RNA in situ); 32 more
- zgc:174310: (Blastula:512-cell, RNA in situ); (Gastrula:Bud, RNA in situ); 32 more
- srsf1a: (Blastula:Dome, RNA in situ); (Gastrula:90%-epiboly, RNA in situ); 32 more
- lsm2 (LSM2 homolog, U6 small nuclear RNA and mRNA degradation associated): (Blastula:256-cell, RNA in situ); (Gastrula:Germ-ring, RNA in situ); 32 more
- rab24: (Blastula:30%-epiboly, RNA in situ); (Cleavage:16-cell, RNA in situ); 32 more
- plk1: (Gastrula:90%-epiboly, RNA in situ); (Gastrula:Shield, RNA in situ); 4 more
- sarnp (SAP domain containing ribonucleoprotein): (Blastula:30%-epiboly, RNA in situ); (Blastula:128-cell, RNA in situ); 32 more
- hoxc6a: (Gastrula:Germ-ring, RNA in situ); (Gastrula:90%-epiboly, RNA in situ); 4 more
- vcanb: (Segmentation:14-19 somites, northern) PMID:15003632; (Segmentation:10-13 somites, RNA in situ) PMID:15003632; 1 more
- rnf24: (Hatching:Long-pec, RNA in situ); (Segmentation:20-25 somites, RNA in situ); 6 more
- rpn2: (Blastula:High, RNA in situ); (Segmentation:10-13 somites, RNA in situ); 32 more
- maco1a: (Cleavage:2-cell, RNA in situ); (Segmentation:5-9 somites, RNA in situ); 32 more
- ikbkg: (Pharyngula:Prim-5, RNA in situ); (Adult, cDNA clone) PMID:16051172; 2 more
- brd7: (Cleavage:8-cell, RNA in situ); (Gastrula:Bud, RNA in situ); 32 more
- im:7145523: (Segmentation:26+ somites, RNA in situ); (Cleavage:16-cell, RNA in situ); 32 more
- marveld1: (Gastrula:Germ-ring, RNA in situ); (Pharyngula:High-pec, RNA in situ); 6 more
- zgc:55943: (Gastrula:50%-epiboly, RNA in situ); (Pharyngula:Prim-5, RNA in situ); 32 more
- pnocb: (Adult, RT-PCR) PMID:14522087
- mab21l1: (Segmentation:10-13 somites, RNA in situ) PMID:15183718; (Segmentation:14-19 somites, RNA in situ) PMID:15183718
- snx9b: (Blastula:128-cell, RNA in situ); (Gastrula:Germ-ring, RNA in situ); 32 more
- prtga: (Gastrula:75%-epiboly, RNA in situ) PMID:16881056; (Gastrula:Bud, RNA in situ) PMID:16881056
- nme4: (Pharyngula:Prim-5, RNA in situ); (Segmentation:26+ somites, RNA in situ); 1 more
- ngb: (Adult, western) PMID:15140880; (Adult, RNA in situ) PMID:15140880
- prss59: (Pharyngula:Prim-25, RNA in situ); (Segmentation:20-25 somites, RNA in situ); 32 more
- sb:eu2419: (Pharyngula:Prim-15, RNA in situ); (Segmentation:26+ somites, RNA in situ); 5 more
- pkd1l2a: (Blastula:High, RNA in situ); (Cleavage:16-cell, RNA in situ); 32 more
- stau2 (staufen double-stranded RNA binding protein 2): (Blastula:Oblong, RNA in situ); (Pharyngula:Prim-5, RNA in situ); 32 more
- im:7140347: (Cleavage:16-cell, RNA in situ); (Blastula:High, RNA in situ); 32 more
- ube2d3 (ubiquitin-conjugating enzyme E2D 3): (Segmentation:1-4 somites, RNA in situ); (Segmentation:10-13 somites, RNA in situ); 2 more
- pogza: (Cleavage:16-cell, RNA in situ); (Cleavage:32-cell, RNA in situ); 32 more
- mitfa: (Segmentation:26+ somites, RNA in situ) PMID:14697367; (Segmentation:26+ somites, RNA in situ) PMID:14973296; 2 more
- rfng: (Pharyngula:Prim-5, RNA in situ) PMID:15068793; (Pharyngula:Prim-5, RNA in situ) PMID:15376327; 6 more
- spag1a: (Segmentation:5-9 somites, RNA in situ); (Segmentation:10-13 somites, RNA in situ); 1 more
- gbgt1l1: (Hatching:Long-pec, RNA in situ); (Blastula:1k-cell, RNA in situ); 32 more
- evi5b: (Segmentation:26+ somites, RNA in situ); (Gastrula:75%-epiboly, RNA in situ); 32 more
- sb:cb11 (sb:cb11): (Gastrula:Germ-ring, RNA in situ); (Gastrula:50%-epiboly, RNA in situ); 4 more
- lrrc30a: (Pharyngula:High-pec, RNA in situ); (Hatching:Long-pec, RNA in situ); 32 more
- cryba2a: (Adult, mass spec) PMID:18449354
- rpa3: (Segmentation:5-9 somites, RNA in situ); (Gastrula:50%-epiboly, RNA in situ); 8 more
- im:7145115: (Blastula:1k-cell, RNA in situ); (Gastrula:90%-epiboly, RNA in situ); 32 more
- nedd1: (Gastrula:Shield, RNA in situ); (Blastula:High, RNA in situ); 34 more
- slc35g2b: (Hatching:Long-pec, RNA in situ); (Pharyngula:High-pec, RNA in situ)
- adra2db: (Hatching:Long-pec, RT-PCR) PMID:16000146
- sugt1 (SGT1 homolog, MIS12 kinetochore complex assembly cochaperone): (Zygote:1-cell, RNA in situ); (Gastrula:Germ-ring, RNA in situ); 32 more
- taf9: (Blastula:High, RNA in situ); (Segmentation:20-25 somites, RNA in situ); 32 more
- mboat7: (Segmentation:26+ somites, RNA in situ); (Segmentation:1-4 somites, RNA in situ); 32 more
- si:ch73-138n13.1: (Pharyngula:Prim-5, RNA in situ); (Zygote:1-cell, RNA in situ); 32 more
- h2az2a: (Segmentation:10-13 somites, RNA in situ); (Segmentation:20-25 somites, RNA in situ); 32 more
- fgf17: (Segmentation:5-9 somites, RNA in situ) PMID:15196956; (Blastula:1k-cell, RT-PCR) PMID:15196956; 17 more
- im:7156563: (Segmentation:26+ somites, RNA in situ); (Segmentation:10-13 somites, RNA in situ); 32 more
- spef1: (Segmentation:10-13 somites, RNA in situ); (Blastula:Sphere, RNA in situ); 32 more
- chp2: (Blastula:High, RNA in situ); (Pharyngula:Prim-15, RNA in situ); 32 more
- meox1 (mesenchyme homeobox 1): (Segmentation:5-9 somites, RNA in situ)
- khdc4: (Pharyngula:High-pec, RNA in situ); (Gastrula:Shield, RNA in situ); 32 more
- fosl1a: (Gastrula:Shield, RNA in situ); (Pharyngula:Prim-15, RNA in situ); 15 more
- kcnk1a: (Cleavage:8-cell, RNA in situ); (Pharyngula:Prim-25, RNA in situ); 32 more
- rmnd5b: (Gastrula:75%-epiboly, RNA in situ); (Pharyngula:High-pec, RNA in situ); 32 more
- arhgef7a: (Blastula:Sphere, RNA in situ); (Blastula:Oblong, RNA in situ); 32 more
- c6ast3: (Larval:Day 5, RNA in situ)
- tcp1: (Pharyngula:High-pec, RNA in situ); (Blastula:128-cell, RNA in situ); 32 more
- phox2a (paired like homeobox 2A): (Larval:Day 4, RNA in situ) PMID:14534139; (Hatching:Long-pec, RNA in situ) PMID:14534139; 2 more
- cxcr4b: (Pharyngula:Prim-15, RNA in situ) PMID:12444253; (Gastrula:Germ-ring, RT-PCR) PMID:11731248; 28 more
- ppme1: (Gastrula:Bud, RNA in situ); (Segmentation:10-13 somites, RNA in situ); 32 more
- bbs7 (Bardet-Biedl syndrome 7): (Segmentation:5-9 somites, RNA in situ)
- ogna: (Segmentation:26+ somites, RNA in situ); (Segmentation:20-25 somites, RNA in situ); 3 more
- prkcsh: (Gastrula:Germ-ring, RNA in situ); (Cleavage:32-cell, RNA in situ); 32 more
- egfl7: (Pharyngula:Prim-15, RNA in situ) PMID:15085134; (Segmentation:26+ somites, RNA in situ) PMID:15085134; 1 more
- pih1d1: (Cleavage:64-cell, RNA in situ); (Hatching:Long-pec, RNA in situ); 32 more
- im:7138446 (im:7138446): (Gastrula:Bud, RNA in situ); (Gastrula:75%-epiboly, RNA in situ); 4 more
- cdc45: (Segmentation:14-19 somites, RNA in situ); (Gastrula:50%-epiboly, RNA in situ); 32 more
- id:ibd5150: (Segmentation:14-19 somites, RNA in situ); (Segmentation:5-9 somites, RNA in situ); 1 more
- crebbpb (CREB binding lysine acetyltransferase b): (Blastula:30%-epiboly, RNA in situ); (Cleavage:16-cell, RNA in situ); 32 more
- golga7: (Cleavage:32-cell, RNA in situ); (Cleavage:16-cell, RNA in situ); 32 more
- rpl6 (ribosomal protein L6): (Blastula:128-cell, RNA in situ); (Segmentation:1-4 somites, RNA in situ); 32 more
- elavl4: (Segmentation:14-19 somites, RNA in situ)
- zbtb21: (Segmentation:20-25 somites, RNA in situ); (Pharyngula:Prim-25, RNA in situ); 32 more
- uchl1: (Hatching:Long-pec, RNA in situ) PMID:14680807
- polr3f: (Blastula:512-cell, RNA in situ); (Segmentation:10-13 somites, RNA in situ); 32 more
- lsm11: (Pharyngula:Prim-25, RNA in situ); (Zygote:1-cell, RNA in situ); 32 more
- tbck: (Pharyngula:High-pec, RNA in situ); (Gastrula:Germ-ring, RNA in situ); 32 more
- pcdh1a8: (Larval:Day 5, immunohistochemistry) PMID:18602383; (Segmentation:20-25 somites, immunohistochemistry) PMID:18602383; 42 more
- lysmd3 (LysM, putative peptidoglycan-binding, domain containing 3): (Segmentation:26+ somites, RNA in situ); (Pharyngula:Prim-5, RNA in situ); 5 more
- si:ch211-212d10.2: (Cleavage:32-cell, RNA in situ); (Gastrula:Bud, RNA in situ); 32 more
- ppp2r3b: (Hatching:Long-pec, RNA in situ); (Cleavage:64-cell, RNA in situ); 32 more
- timp2b: (Blastula:Sphere, RNA in situ); (Blastula:Dome, RNA in situ); 32 more
- kdrl: (Segmentation:5-9 somites, RNA in situ) PMID:9670018; (Segmentation:5-9 somites, RNA in situ) PMID:16344102; 30 more
- rnf14 (ring finger protein 14): (Segmentation:10-13 somites, RNA in situ); (Segmentation:14-19 somites, RNA in situ); 32 more
- sys1 (SYS1 golgi trafficking protein): (Pharyngula:High-pec, RNA in situ); (Gastrula:75%-epiboly, RNA in situ); 32 more
- pak2b: (Segmentation:20-25 somites, RNA in situ); (Hatching:Long-pec, RNA in situ); 32 more
- foxm1: (Pharyngula:High-pec, RNA in situ); (Gastrula:Shield, RNA in situ); 32 more
- penkb: (Adult, RT-PCR) PMID:12782390
- zgc:103692: (Blastula:256-cell, RNA in situ); (Pharyngula:High-pec, RNA in situ); 32 more
- oclnb: (Segmentation:5-9 somites, RNA in situ); (Segmentation:10-13 somites, RNA in situ); 2 more
- crestinl: (Pharyngula:Prim-15, RNA in situ); (Pharyngula:Prim-25, RNA in situ)
- pdcd2l: (Gastrula:Shield, RNA in situ); (Blastula:Dome, RNA in situ); 32 more
- fn1b: (Gastrula:Shield, RT-PCR) PMID:15749003; (Pharyngula:High-pec, RT-PCR) PMID:15749003; 4 more
- septin2: (Hatching:Long-pec, RNA in situ); (Pharyngula:High-pec, RNA in situ)
- im:7138850: (Hatching:Pec-fin, RNA in situ); (Segmentation:20-25 somites, RNA in situ); 32 more
- slc16a12b: (Cleavage:8-cell, RNA in situ); (Cleavage:64-cell, RNA in situ); 32 more
- anxa6: (Segmentation:14-19 somites, RNA in situ) PMID:12799347; (Segmentation:26+ somites, RNA in situ) PMID:12799347; 2 more
- gli1: (Larval:Day 5, in situ reporter) PMID:22627283
- im:7144534: (Cleavage:64-cell, RNA in situ); (Cleavage:4-cell, RNA in situ); 32 more
- her11: (Pharyngula:Prim-5, RNA in situ) PMID:15590746; (Segmentation:1-4 somites, RNA in situ) PMID:15590746; 5 more
- slc39a1: (Pharyngula:Prim-15, RNA in situ); (Pharyngula:High-pec, RNA in situ); 2 more
- ergic3: (Blastula:128-cell, RNA in situ); (Blastula:High, RNA in situ); 32 more
- ppt2a.2: (Hatching:Long-pec, RNA in situ); (Gastrula:Bud, RNA in situ); 32 more
- mbd3b: (Gastrula:Shield, RNA in situ); (Gastrula:Germ-ring, RNA in situ); 4 more
- slc25a34: (Blastula:512-cell, RNA in situ); (Cleavage:16-cell, RNA in situ); 32 more
- cpeb4a: (Pharyngula:High-pec, RNA in situ); (Hatching:Long-pec, RNA in situ)
- im:7153709: (Pharyngula:Prim-5, RNA in situ); (Gastrula:75%-epiboly, RNA in situ); 32 more
- dla: (Hatching:Long-pec, RNA in situ) PMID:12524185; (Segmentation:1-4 somites, RNA in situ) PMID:12620984; 6 more
- prpsap2: (Hatching:Long-pec, RNA in situ); (Blastula:Oblong, RNA in situ); 32 more
- tbx1: (Blastula:512-cell, RT-PCR) PMID:12972000; (Larval:Protruding-mouth, RNA in situ) PMID:12952905; 35 more
- ccdc85al: (Segmentation:14-19 somites, RNA in situ)
- pdap1b: (Pharyngula:High-pec, RNA in situ); (Hatching:Long-pec, RNA in situ)
- im:5602464: (Gastrula:Shield, RNA in situ); (Gastrula:90%-epiboly, RNA in situ); 32 more
- rps17 (ribosomal protein S17): (Segmentation:1-4 somites, RNA in situ); (Segmentation:5-9 somites, RNA in situ); 1 more
- taf10: (Segmentation:5-9 somites, RNA in situ); (Blastula:30%-epiboly, RNA in situ); 32 more
- neu3.2: (Blastula:256-cell, RNA in situ); (Segmentation:1-4 somites, RNA in situ); 32 more
- rps3: (Blastula:Sphere, RNA in situ); (Blastula:128-cell, RNA in situ); 32 more
- col16a1: (Gastrula:50%-epiboly, RNA in situ); (Hatching:Long-pec, RNA in situ); 32 more
- hnrnpcb: (Hatching:Pec-fin, RNA in situ); (Blastula:256-cell, RNA in situ); 32 more
- dnase1l1 (deoxyribonuclease 1 like 1): (Pharyngula:Prim-5, RNA in situ); (Segmentation:26+ somites, RNA in situ); 32 more
- ccna2: (Gastrula:Shield, RNA in situ); (Gastrula:75%-epiboly, RNA in situ); 7 more
- slc16a1b: (Gastrula:90%-epiboly, RNA in situ); (Gastrula:Shield, RNA in situ); 4 more
- wdr48b: (Cleavage:64-cell, RNA in situ); (Zygote:1-cell, RNA in situ); 32 more
- adkb: (Gastrula:Bud, RNA in situ); (Gastrula:90%-epiboly, RNA in situ); 4 more
- golga5: (Pharyngula:Prim-5, RNA in situ); (Pharyngula:High-pec, RNA in situ); 5 more
- cyyr1 (cysteine and tyrosine rich 1): (Segmentation:20-25 somites, RNA in situ)
- mib1: (Segmentation:14-19 somites, RNA in situ); (Blastula:Dome, RNA in situ); 35 more
- spen: (Segmentation:5-9 somites, RNA in situ); (Cleavage:64-cell, RNA in situ); 32 more
- p3h1: (Pharyngula:Prim-25, RNA in situ); (Pharyngula:Prim-15, RNA in situ)
- im:7144297: (Gastrula:50%-epiboly, RNA in situ); (Segmentation:26+ somites, RNA in situ); 32 more
- exosc9: (Blastula:Dome, RNA in situ); (Blastula:128-cell, RNA in situ); 32 more
- ppp1r14aa: (Hatching:Pec-fin, RNA in situ); (Gastrula:Bud, RNA in situ); 32 more
- smarcd1: (Cleavage:2-cell, RNA in situ); (Gastrula:Bud, RNA in situ); 32 more
- apex2: (Segmentation:20-25 somites, RNA in situ); (Blastula:30%-epiboly, RNA in situ); 32 more
- ddx21: (Gastrula:50%-epiboly, RNA in situ); (Gastrula:Germ-ring, RNA in situ); 4 more
- etfa: (Gastrula:75%-epiboly, RNA in situ); (Gastrula:Shield, RNA in situ); 4 more
- tmed4: (Blastula:Dome, RNA in situ); (Segmentation:10-13 somites, RNA in situ); 32 more
- cox6a1: (Segmentation:14-19 somites, RNA in situ)
- yif1a: (Gastrula:90%-epiboly, RNA in situ); (Gastrula:Shield, RNA in situ); 7 more
- zfand5a: (Gastrula:Bud, RNA in situ); (Pharyngula:Prim-5, RNA in situ); 2 more

Identifier: ZFA:0001093
Parent terms: is a independent continuant; is a zebrafish anatomical entity
